Regulon: AT3G06220 binding targets (part 1 of 3)
Species: Arabidopsis thaliana
Database: Plant Cistrome DAP-seq (O'Malley et al. 2016)
Family: REM
Product: AP2/B3-like transcriptional factor family protein
GEO sample: GSM1925620
Assay: DAP-seq on PCR-amplified, unmethylated leaf genomic DNA
Peaks: 22791
Target rule: peak summit from 1,000 bp upstream to 200 bp downstream of the gene start

Genes with a peak near their start (9097):
4CL1, 4CL3, 4CL8, 5PTASE11, 5PTase12, A/N-InvB, A/N-InvF, AAC1, AAC2, AAE11, AAE12, AAE16, AAE17, AAH, AAK6, AAO3, AAP1, AAPT2, AAR3, AAS, AAT1, AATP1, ABA4, ABAP1, ABC4,
ABCA1, ABCA10, ABCA11, ABCA12, ABCA2, ABCA3, ABCA4, ABCA9, ABCB1, ABCB15, ABCB16, ABCB17, ABCB19, ABCB28, ABCB5, ABCB6, ABCC1, ABCC10, ABCC12, ABCC2, ABCC3, ABCC4, ABCC5, ABCD1, ABCE2,
ABCF1, ABCF5, ABCG10, ABCG11, ABCG13, ABCG18, ABCG2, ABCG20, ABCG21, ABCG25, ABCG28, ABCG3, ABCG30, ABCG33, ABCG34, ABCG38, ABCG39, ABCG5, ABCG8, ABCI13, ABCI16, ABCI17, ABCI19, ABCI8, ABF1,
ABF3, ABF4, ABH1, ABI1, ABI2, ABI3, ABI5, ABIL1, ABIL2, ABIL3, ABO3, ABO5, ACA.l, ACA1, ACA2, ACA4, ACA6, ACA7, ACA8, ACA9, ACAT2, ACBP4, ACBP5, ACC1, ACHT4,
ACHT5, ACLA-2, ACLB-1, ACLB-2, ACO1, ACO2, ACP2, ACP3, ACR1, ACR4, ACR5, ACR7, ACR8, ACS, ACS11, ACS2, ACS4, ACS5, ACS6, ACS8, ACT3, ACT8, ACT9, ACX1, ADA2B,
ADC2, ADF1, ADF3, ADK1, ADL6, ADNT1, ADPG1, ADR1, ADR1-L1, ADS1, ADS2, ADSS, ADT4, AFB2, AFB4, AFB5, AFH14, AFO, AFP1, AFP2, AFP3, AG, AGB1, AGC1.5, AGC1.7,
AGC2-1, AGD1, AGD13, AGD9, AGG2, AGG3, AGL101, AGL103, AGL12, AGL14, AGL18, AGL20, AGL26, AGL28, AGL29, AGL33, AGL39, AGL42, AGL46, AGL54, AGL57, AGL58, AGL62, AGL66, AGL78,
AGL8, AGL83, AGL85, AGL86, AGL87, AGL90, AGL91, AGL93, AGL95, AGL98, AGO2, AGO5, AGO7, AGP1, AGP12, AGP13, AGP14, AGP15, AGP16, AGP18, AGP20, AGP21, AGP24, AGP3, AGP31,
AGP40, AGP5, AGP6, AGP9, AGT3, AGY1, AHL1, AHL22, AHP1, AHP2, AHP3, AHP4, AIF1, AIG1, AIG2, AIL5, AIL7, AILP1, AIM1, AIR12, AIR3, AKN2, AKR4C8, AL6, AL7,
ALA3, AlaAT1, ALATS, ALC, ALDH11A3, ALDH2B4, ALDH2B7, ALDH2C4, ALDH3H1, ALE2, ALIS1, ALMT9, ALN, ALP, alpha-ADR, ALPHA-SNAP1, ALY1, ALY3, AME3, AMR1, AMSH1, AMT1;2, AMT1;3, AMT2, AN3,
ANAC026, ANL2, ANN6, ANNAT1, ANNAT4, ANNAT7, ANNAT8, ANT, ANT1, ANTR2, ANX1, AO, AOC2, AOP1, AP1, AP4.3A, APC10, APC11, APC3, APC8, APD1, APE2, APEM9, APG8A, APG9,
APK, APK2A, APK2B, APK4, APL, APL1, APL3, APP1, APR1, APR2, APRL4, APRL5, APRL6, APRL7, APRR2, APRR4, APRR6, APS1, APS2, AR401, AR791, ARA6, ARA7, ARAB-1, ARABIDILLO-1,
ARABIDILLO-2, ARAC5, ARAC9, ARASP, ARC3, ARCK1, ARD3, ARD4, ARF1, ARF10, ARF13, ARF17, ARF18, ARF19, ARF2, ARF22, ARF6, ARF9, ARFB1A, ARG1, ARGAH1, ARGAH2, ARI1, ARI10, ARI11,
ARI15, ARI3, ARI4, ARI5, ARI9, ARIA, ARK2, ARLA1A, ARP1, ARP8, ARPC1B, ARR11, ARR15, ARR3, ARR7, ARR9, ArRABA1h, ARSK1, AS1, ASD1, ASE1, ASE2, ASG1, ASG3, ASG5,
ASG8, ASL15, ASN1, ASP2, ASP3, ASP4, ASPGA1, AST56, AST91, AT-HSFB2B, AT-P4H-1, AT1G01240, AT1G01260, AT1G01305, AT1G01320, AT1G01400, AT1G01490, AT1G01570, AT1G01880, AT1G01890, AT1G01920, AT1G01980, AT1G02350, AT1G02360, AT1G02370,
AT1G02391, AT1G02405, AT1G02410, AT1G02460, AT1G02540, AT1G02550, AT1G02570, AT1G02575, AT1G02610, AT1G02620, AT1G02660, AT1G02710, AT1G02952, AT1G02960, AT1G02965, AT1G02990, AT1G03040, AT1G03050, AT1G03180, AT1G03260, AT1G03270, AT1G03457, AT1G03560, AT1G03570, AT1G03590,
AT1G03610, AT1G03660, AT1G03710, AT1G03720, AT1G03730, AT1G03740, AT1G03760, AT1G03830, AT1G03960, AT1G03982, AT1G03990, AT1G04040, AT1G04200, AT1G04290, AT1G04360, AT1G04430, AT1G04560, AT1G04570, AT1G04700, AT1G04770, AT1G04780, AT1G04880, AT1G04890, AT1G04900, AT1G04985,
AT1G04990, AT1G05090, AT1G05120, AT1G05170, AT1G05220, AT1G05240, AT1G05280, AT1G05290, AT1G05310, AT1G05320, AT1G05370, AT1G05400, AT1G05410, AT1G05440, AT1G05575, AT1G05650, AT1G05660, AT1G06002, AT1G06020, AT1G06050, AT1G06060, AT1G06100, AT1G06120, AT1G06135, AT1G06148,
AT1G06149, AT1G06170, AT1G06270, AT1G06380, AT1G06420, AT1G06475, AT1G06690, AT1G06790, AT1G06840, AT1G06880, AT1G06990, AT1G07100, AT1G07128, AT1G07135, AT1G07190, AT1G07200, AT1G07280, AT1G07440, AT1G07470, AT1G07473, AT1G07476, AT1G07480, AT1G07550, AT1G07560, AT1G07660,
AT1G07680, AT1G07690, AT1G07710, AT1G07728, AT1G07750, AT1G07850, AT1G07870, AT1G07930, AT1G08035, AT1G08110, AT1G08160, AT1G08170, AT1G08220, AT1G08340, AT1G08390, AT1G08440, AT1G08610, AT1G08800, AT1G08985, AT1G09010, AT1G09040, AT1G09060, AT1G09170, AT1G09230, AT1G09245,
AT1G09260, AT1G09370, AT1G09490, AT1G09550, AT1G09580, AT1G09620, AT1G09625, AT1G09645, AT1G09665, AT1G09794, AT1G09880, AT1G09920, AT1G09932, AT1G09980, AT1G10095, AT1G10120, AT1G10140, AT1G10190, AT1G10350, AT1G10385, AT1G10410, AT1G10650, AT1G10660, AT1G10690, AT1G10750,
AT1G10780, AT1G10790, AT1G10820, AT1G10865, AT1G10900, AT1G11060, AT1G11070, AT1G11090, AT1G11100, AT1G11110, AT1G11112, AT1G11120, AT1G11160, AT1G11170, AT1G11175, AT1G11230, AT1G11240, AT1G11270, AT1G11330, AT1G11540, AT1G11608, AT1G11620, AT1G11670, AT1G11770, AT1G11780,
AT1G11820, AT1G11925, AT1G11930, AT1G11950, AT1G11960, AT1G11970, AT1G12000, AT1G12020, AT1G12070, AT1G12330, AT1G12380, AT1G12570, AT1G12600, AT1G12620, AT1G12630, AT1G12660, AT1G12665, AT1G12672, AT1G12760, AT1G12870, AT1G12930, AT1G12938, AT1G12990, AT1G13195, AT1G13360,
AT1G13470, AT1G13607, AT1G13609, AT1G13630, AT1G13635, AT1G13680, AT1G13720, AT1G13730, AT1G13750, AT1G13755, AT1G13830, AT1G13840, AT1G13930, AT1G13940, AT1G13970, AT1G14010, AT1G14020, AT1G14040, AT1G14130, AT1G14170, AT1G14180, AT1G14240, AT1G14250, AT1G14330, AT1G14390,
AT1G14460, AT1G14640, AT1G14650, AT1G14670, AT1G14688, AT1G14755, AT1G14770, AT1G14910, AT1G14960, AT1G15015, AT1G15260, AT1G15400, AT1G15420, AT1G15430, AT1G15490, AT1G15600, AT1G15620, AT1G15630, AT1G15640, AT1G15680, AT1G15710, AT1G15730, AT1G15740, AT1G15757, AT1G15772,
AT1G15840, AT1G15850, AT1G15860, AT1G15920, AT1G15930, AT1G15940, AT1G15970, AT1G16210, AT1G16220, AT1G16260, AT1G16270, AT1G16360, AT1G16510, AT1G16670, AT1G16750, AT1G16760, AT1G16858, AT1G16860, AT1G16950, AT1G17145, AT1G17147, AT1G17150, AT1G17310, AT1G17330, AT1G17360,
AT1G17410, AT1G17630, AT1G17665, AT1G17780, AT1G17820, AT1G17830, AT1G17940, AT1G18170, AT1G18265, AT1G18390, AT1G18470, AT1G18530, AT1G18550, AT1G18560, AT1G18610, AT1G18660, AT1G18700, AT1G18720, AT1G18740, AT1G18770, AT1G18773, AT1G18780, AT1G18850, AT1G18990, AT1G19000,
AT1G19086, AT1G19170, AT1G19200, AT1G19230, AT1G19370, AT1G19430, AT1G19450, AT1G19460, AT1G19490, AT1G19550, AT1G19600, AT1G19650, AT1G19680, AT1G19750, AT1G19835, AT1G19880, AT1G19960, AT1G19968, AT1G20130, AT1G20135, AT1G20170, AT1G20180, AT1G20370, AT1G20380, AT1G20460,
AT1G20530, AT1G20590, AT1G20600, AT1G20640, AT1G20735, AT1G20750, AT1G20760, AT1G20823, AT1G20870, AT1G20875, AT1G20910, AT1G21000, AT1G21060, AT1G21080, AT1G21140, AT1G21150, AT1G21326, AT1G21340, AT1G21350, AT1G21480, AT1G21500, AT1G21540, AT1G21590, AT1G21651, AT1G21660,
AT1G21670, AT1G21730, AT1G21738, AT1G21740, AT1G21830, AT1G21920, AT1G21990, AT1G22000, AT1G22010, AT1G22030, AT1G22040, AT1G22060, AT1G22100, AT1G22110, AT1G22160, AT1G22170, AT1G22180, AT1G22190, AT1G22200, AT1G22250, AT1G22320, AT1G22403, AT1G22410, AT1G22460, AT1G22490,
AT1G22510, AT1G22540, AT1G22550, AT1G22670, AT1G22720, AT1G22730, AT1G22767, AT1G22810, AT1G22850, AT1G22860, AT1G22930, AT1G22950, AT1G23030, AT1G23037, AT1G23070, AT1G23074, AT1G23100, AT1G23110, AT1G23149, AT1G23150, AT1G23160, AT1G23200, AT1G23201, AT1G23270, AT1G23440,
AT1G23510, AT1G23600, AT1G23610, AT1G23650, AT1G23660, AT1G23810, AT1G23950, AT1G23980, AT1G24000, AT1G24147, AT1G24148, AT1G24159, AT1G24200, AT1G24230, AT1G24240, AT1G24270, AT1G24300, AT1G24320, AT1G24330, AT1G24420, AT1G24440, AT1G24480, AT1G24485, AT1G24620, AT1G24735,
AT1G25240, AT1G25275, AT1G25300, AT1G25400, AT1G25480, AT1G25500, AT1G25570, AT1G26190, AT1G26270, AT1G26290, AT1G26320, AT1G26350, AT1G26380, AT1G26390, AT1G26400, AT1G26410, AT1G26558, AT1G26590, AT1G26620, AT1G26680, AT1G26762, AT1G26796, AT1G26797, AT1G26798, AT1G26850,
AT1G26921, AT1G26930, AT1G26940, AT1G26970, AT1G27040, AT1G27090, AT1G27190, AT1G27210, AT1G27290, AT1G27430, AT1G27540, AT1G27565, AT1G27610, AT1G27620, AT1G27690, AT1G27750, AT1G27820, AT1G27880, AT1G27890, AT1G28000, AT1G28030, AT1G28060, AT1G28100, AT1G28120, AT1G28240,
AT1G28260, AT1G28310, AT1G28390, AT1G28395, AT1G28410, AT1G28500, AT1G28610, AT1G28680, AT1G28860, AT1G28870, AT1G28880, AT1G28930, AT1G28940, AT1G28950, AT1G29020, AT1G29080, AT1G29110, AT1G29120, AT1G29160, AT1G29220, AT1G29310, AT1G29320, AT1G29620, AT1G29760, AT1G29950,
AT1G29951, AT1G29952, AT1G30050, AT1G30070, AT1G30080, AT1G30090, AT1G30160, AT1G30200, AT1G30240, AT1G30280, AT1G30320, AT1G30475, AT1G30710, AT1G30740, AT1G30755, AT1G30820, AT1G30830, AT1G30870, AT1G31090, AT1G31130, AT1G31258, AT1G31300, AT1G31319, AT1G31410, AT1G31530,
AT1G31660, AT1G31730, AT1G31875, AT1G31990, AT1G32020, AT1G32030, AT1G32120, AT1G32190, AT1G32250, AT1G32360, AT1G32460, AT1G32570, AT1G32700, AT1G32710, AT1G32880, AT1G32910, AT1G32928, AT1G33020, AT1G33055, AT1G33110, AT1G33170, AT1G33220, AT1G33260, AT1G33270, AT1G33330,
AT1G33420, AT1G33470, AT1G33530, AT1G33600, AT1G33607, AT1G33610, AT1G33612, AT1G33710, AT1G33770, AT1G33780, AT1G33790, AT1G33810, AT1G33850, AT1G33880, AT1G33900, AT1G33910, AT1G34010, AT1G34040, AT1G34070, AT1G34150, AT1G34280, AT1G34360, AT1G34380, AT1G34392, AT1G34419,
AT1G34420, AT1G34470, AT1G34500, AT1G34560, AT1G34580, AT1G34640, AT1G34750, AT1G34770, AT1G34844, AT1G35150, AT1G35170, AT1G35183, AT1G35190, AT1G35255, AT1G35350, AT1G35400, AT1G35420, AT1G35490, AT1G35510, AT1G35830, AT1G35880, AT1G35890, AT1G36030, AT1G36050, AT1G36060,
AT1G36070, AT1G36150, AT1G36310, AT1G36380, AT1G36510, AT1G36675, AT1G36730, AT1G36732, AT1G36950, AT1G36970, AT1G41920, AT1G42440, AT1G42470, AT1G42480, AT1G42525, AT1G42980, AT1G43000, AT1G43040, AT1G43140, AT1G43145, AT1G43580, AT1G43630, AT1G43665, AT1G43680, AT1G43690,
AT1G43810, AT1G43900, AT1G43910, AT1G44020, AT1G44160, AT1G44542, AT1G44740, AT1G44760, AT1G44810, AT1G44820, AT1G44890, AT1G44920, AT1G44990, AT1G45000, AT1G45010, AT1G45100, AT1G45150, AT1G45163, AT1G45207, AT1G45240, AT1G45243, AT1G45246, AT1G45688, AT1G46840, AT1G47280,
AT1G47317, AT1G47340, AT1G47380, AT1G47390, AT1G47410, AT1G47470, AT1G47480, AT1G47497, AT1G47540, AT1G47610, AT1G47640, AT1G47670, AT1G47730, AT1G47740, AT1G47765, AT1G47780, AT1G47786, AT1G47790, AT1G47800, AT1G47830, AT1G47885, AT1G47900, AT1G48040, AT1G48070, AT1G48080,
AT1G48190, AT1G48195, AT1G48230, AT1G48325, AT1G48450, AT1G48460, AT1G48490, AT1G48530, AT1G48580, AT1G48590, AT1G48610, AT1G48660, AT1G48670, AT1G48690, AT1G48698, AT1G48730, AT1G48750, AT1G48770, AT1G48912, AT1G48950, AT1G48970, AT1G48980, AT1G49010, AT1G49050, AT1G49280,
AT1G49290, AT1G49330, AT1G49350, AT1G49420, AT1G49450, AT1G49475, AT1G49500, AT1G49520, AT1G49580, AT1G49650, AT1G49690, AT1G49700, AT1G49740, AT1G49750, AT1G49800, AT1G49900, AT1G49952, AT1G49960, AT1G50020, AT1G50040, AT1G50060, AT1G50080, AT1G50110, AT1G50290, AT1G50325,
AT1G50340, AT1G50350, AT1G50380, AT1G50410, AT1G50450, AT1G50570, AT1G50603, AT1G50650, AT1G50660, AT1G50670, AT1G50680, AT1G50690, AT1G50750, AT1G50760, AT1G50830, AT1G50880, AT1G50930, AT1G50954, AT1G51020, AT1G51035, AT1G51040, AT1G51200, AT1G51210, AT1G51250, AT1G51320,
AT1G51330, AT1G51350, AT1G51355, AT1G51440, AT1G51480, AT1G51520, AT1G51570, AT1G51580, AT1G51610, AT1G51650, AT1G51720, AT1G51790, AT1G51830, AT1G51890, AT1G51910, AT1G51970, AT1G52120, AT1G52155, AT1G52300, AT1G52310, AT1G52320, AT1G52370, AT1G52415, AT1G52420, AT1G52490,
AT1G52550, AT1G52560, AT1G52615, AT1G52618, AT1G52620, AT1G52660, AT1G52680, AT1G52695, AT1G52710, AT1G52720, AT1G52730, AT1G52770, AT1G52855, AT1G52857, AT1G52900, AT1G53010, AT1G53025, AT1G53050, AT1G53163, AT1G53260, AT1G53265, AT1G53282, AT1G53285, AT1G53290, AT1G53345,
AT1G53400, AT1G53420, AT1G53430, AT1G53460, AT1G53610, AT1G53690, AT1G53770, AT1G53790, AT1G53800, AT1G53980, AT1G54010, AT1G54020, AT1G54095, AT1G54120, AT1G54200, AT1G54217, AT1G54240, AT1G54260, AT1G54280, AT1G54310, AT1G54385, AT1G54440, AT1G54450, AT1G54460, AT1G54530,
AT1G54640, AT1G54670, AT1G54680, AT1G54720, AT1G54740, AT1G54770, AT1G54775, AT1G54790, AT1G54820, AT1G54930, AT1G55030, AT1G55090, AT1G55205, AT1G55220, AT1G55230, AT1G55340, AT1G55430, AT1G55550, AT1G55615, AT1G55650, AT1G55700, AT1G55760, AT1G55770, AT1G56020, AT1G56145,
AT1G56220, AT1G56230, AT1G56385, AT1G56400, AT1G56553, AT1G56610, AT1G56660, AT1G56670, AT1G56690, AT1G57550, AT1G57570, AT1G57600, AT1G57660, AT1G57710, AT1G57775, AT1G57790, AT1G57835, AT1G57850, AT1G58025, AT1G58050, AT1G58055, AT1G58060, AT1G58070, AT1G58110, AT1G58120,
AT1G58122, AT1G58242, AT1G58245, AT1G58310, AT1G58320, AT1G58390, AT1G58400, AT1G58420, AT1G58590, AT1G59453, AT1G59535, AT1G59550, AT1G59660, AT1G59675, AT1G59835, AT1G59850, AT1G59860, AT1G60000, AT1G60070, AT1G60080, AT1G60110, AT1G60160, AT1G60230, AT1G60240, AT1G60380,
AT1G60410, AT1G60525, AT1G60545, AT1G60560, AT1G60570, AT1G60580, AT1G60610, AT1G60730, AT1G60740, AT1G60760, AT1G60783, AT1G60890, AT1G60913, AT1G61060, AT1G61080, AT1G61093, AT1G61100, AT1G61105, AT1G61160, AT1G61170, AT1G61180, AT1G61200, AT1G61230, AT1G61255, AT1G61320,
AT1G61470, AT1G61620, AT1G61640, AT1G61660, AT1G61730, AT1G61770, AT1G61840, AT1G61850, AT1G61890, AT1G61900, AT1G61910, AT1G61930, AT1G62020, AT1G62030, AT1G62045, AT1G62050, AT1G62170, AT1G62240, AT1G62290, AT1G62301, AT1G62305, AT1G62310, AT1G62320, AT1G62420, AT1G62422,
AT1G62480, AT1G62520, AT1G62660, AT1G62770, AT1G62863, AT1G62870, AT1G62880, AT1G62886, AT1G63010, AT1G63060, AT1G63130, AT1G63190, AT1G63205, AT1G63206, AT1G63210, AT1G63220, AT1G63240, AT1G63310, AT1G63410, AT1G63420, AT1G63430, AT1G63470, AT1G63480, AT1G63535, AT1G63540,
AT1G63560, AT1G63580, AT1G63720, AT1G63810, AT1G63820, AT1G63830, AT1G63840, AT1G63855, AT1G63870, AT1G63880, AT1G63950, AT1G64050, AT1G64065, AT1G64120, AT1G64130, AT1G64150, AT1G64210, AT1G64290, AT1G64320, AT1G64340, AT1G64405, AT1G64470, AT1G64530, AT1G64540, AT1G64561,
AT1G64572, AT1G64590, AT1G64610, AT1G64620, AT1G64650, AT1G64680, AT1G64760, AT1G64830, AT1G64840, AT1G64850, AT1G64870, AT1G65000, AT1G65190, AT1G65210, AT1G65220, AT1G65240, AT1G65250, AT1G65295, AT1G65342, AT1G65370, AT1G65490, AT1G65510, AT1G65690, AT1G65720, AT1G65780,
AT1G65830, AT1G65845, AT1G65850, AT1G65870, AT1G65920, AT1G65950, AT1G66045, AT1G66080, AT1G66090, AT1G66100, AT1G66110, AT1G66180, AT1G66260, AT1G66300, AT1G66310, AT1G66320, AT1G66420, AT1G66450, AT1G66475, AT1G66480, AT1G66540, AT1G66553, AT1G66620, AT1G66760, AT1G66790,
AT1G66800, AT1G66830, AT1G66852, AT1G66855, AT1G66930, AT1G67035, AT1G67050, AT1G67150, AT1G67238, AT1G67250, AT1G67270, AT1G67280, AT1G67300, AT1G67310, AT1G67328, AT1G67340, AT1G67350, AT1G67420, AT1G67480, AT1G67510, AT1G67520, AT1G67570, AT1G67580, AT1G67590, AT1G67600,
AT1G67623, AT1G67720, AT1G67800, AT1G67850, AT1G67860, AT1G67865, AT1G67890, AT1G67930, AT1G68160, AT1G68238, AT1G68240, AT1G68250, AT1G68280, AT1G68330, AT1G68340, AT1G68350, AT1G68360, AT1G68390, AT1G68410, AT1G68420, AT1G68440, AT1G68490, AT1G68552, AT1G68580, AT1G68710,
AT1G68770, AT1G68780, AT1G68810, AT1G68875, AT1G69050, AT1G69060, AT1G69080, AT1G69130, AT1G69150, AT1G69170, AT1G69252, AT1G69360, AT1G69420, AT1G69430, AT1G69510, AT1G69570, AT1G69580, AT1G69587, AT1G69790, AT1G69825, AT1G69840, AT1G69860, AT1G69900, AT1G69910, AT1G70000,
AT1G70020, AT1G70030, AT1G70050, AT1G70080, AT1G70209, AT1G70250, AT1G70280, AT1G70380, AT1G70420, AT1G70430, AT1G70470, AT1G70590, AT1G70640, AT1G70680, AT1G70740, AT1G70750, AT1G70770, AT1G70820, AT1G70860, AT1G70900, AT1G70960, AT1G71020, AT1G71140, AT1G71240, AT1G71450,
AT1G71528, AT1G71530, AT1G71680, AT1G71690, AT1G71691, AT1G71695, AT1G71828, AT1G71840, AT1G71866, AT1G71870, AT1G71900, AT1G71940, AT1G71950, AT1G71980, AT1G72010, AT1G72020, AT1G72030, AT1G72070, AT1G72141, AT1G72160, AT1G72170, AT1G72180, AT1G72240, AT1G72390, AT1G72410,
AT1G72416, AT1G72420, AT1G72460, AT1G72500, AT1G72510, AT1G72540, AT1G72550, AT1G72600, AT1G72720, AT1G72810, AT1G72860, AT1G72880, AT1G72890, AT1G73120, AT1G73130, AT1G73200, AT1G73210, AT1G73350, AT1G73380, AT1G73390, AT1G73400, AT1G73480, AT1G73510, AT1G73530, AT1G73600,
AT1G73602, AT1G73610, AT1G73620, AT1G73630, AT1G73660, AT1G73700, AT1G73760, AT1G73770, AT1G73875, AT1G73930, AT1G74205, AT1G74330, AT1G74410, AT1G74440, AT1G74453, AT1G74456, AT1G74470, AT1G74490, AT1G74510, AT1G74530, AT1G74630, AT1G74830, AT1G74840, AT1G74860, AT1G74870,
AT1G74940, AT1G75000, AT1G75050, AT1G75150, AT1G75160, AT1G75163, AT1G75166, AT1G75190, AT1G75230, AT1G75370, AT1G75400, AT1G75490, AT1G75580, AT1G75620, AT1G75720, AT1G75770, AT1G75890, AT1G75970, AT1G76110, AT1G76170, AT1G76280, AT1G76350, AT1G76380, AT1G76470, AT1G76480,
AT1G76570, AT1G76580, AT1G76610, AT1G76660, AT1G76670, AT1G76705, AT1G76720, AT1G76728, AT1G76780, AT1G76810, AT1G76820, AT1G76870, AT1G76878, AT1G76954, AT1G76994, AT1G77030, AT1G77090, AT1G77093, AT1G77100, AT1G77145, AT1G77290, AT1G77310, AT1G77460, AT1G77525, AT1G77580,
AT1G77610, AT1G77670, AT1G77682, AT1G77700, AT1G77765, AT1G77780, AT1G77790, AT1G77800, AT1G77810, AT1G77830, AT1G77840, AT1G77880, AT1G77885, AT1G77960, AT1G78020, AT1G78060, AT1G78070, AT1G78170, AT1G78210, AT1G78230, AT1G78450, AT1G78460, AT1G78470, AT1G78480, AT1G78500,
AT1G78720, AT1G78820, AT1G78840, AT1G78850, AT1G78922, AT1G78940, AT1G78995, AT1G79020, AT1G79070, AT1G79260, AT1G79300, AT1G79390, AT1G79420, AT1G79480, AT1G79510, AT1G79570, AT1G79630, AT1G79640, AT1G79710, AT1G79720, AT1G79910, AT1G79970, AT1G80000, AT1G80060, AT1G80170,
AT1G80180, AT1G80200, AT1G80440, AT1G80470, AT1G80530, AT1G80540, AT1G80630, AT1G80640, AT1G80690, AT1G80700, AT1G80720, AT1G80831, AT1G80865, AT1G80870, AT1G80930, AT1G80940, AT1G80950, AT1G80960, AT2G01023, AT2G01050, AT2G01300, AT2G01370, AT2G01410, AT2G01422, AT2G01460,
AT2G01480, AT2G01580, AT2G01600, AT2G01630, AT2G01640, AT2G01690, AT2G01820, AT2G01913, AT2G01970, AT2G01990, AT2G02103, AT2G02148, AT2G02160, AT2G02170, AT2G02290, AT2G02400, AT2G02410, AT2G02440, AT2G02490, AT2G02520, AT2G02570, AT2G02640, AT2G02700, AT2G02720, AT2G02770,
AT2G02780, AT2G02870, AT2G02880, AT2G03000, AT2G03130, AT2G03250, AT2G03270, AT2G03280, AT2G03300, AT2G03350, AT2G03360, AT2G03420, AT2G03460, AT2G03470, AT2G03490, AT2G03505, AT2G03510, AT2G03560, AT2G03640, AT2G03667, AT2G03810, AT2G03822, AT2G03913, AT2G03932, AT2G03933,
AT2G03936, AT2G03980, AT2G04020, AT2G04063, AT2G04066, AT2G04070, AT2G04100, AT2G04115, AT2G04190, AT2G04220, AT2G04380, AT2G04395, AT2G04400, AT2G04480, AT2G04500, AT2G04515, AT2G04675, AT2G04680, AT2G04690, AT2G04750, AT2G04800, AT2G04810, AT2G04840, AT2G04860, AT2G04870,
AT2G04925, AT2G04930, AT2G05220, AT2G05250, AT2G05260, AT2G05294, AT2G05420, AT2G05590, AT2G05600, AT2G05632, AT2G05642, AT2G05645, AT2G05760, AT2G05765, AT2G05786, AT2G05790, AT2G05812, AT2G05830, AT2G05920, AT2G05970, AT2G05995, AT2G06020, AT2G06040, AT2G06090, AT2G06095,
AT2G06420, AT2G06541, AT2G07020, AT2G07042, AT2G07180, AT2G07521, AT2G09795, AT2G10260, AT2G10537, AT2G10608, AT2G10931, AT2G10965, AT2G10975, AT2G11462, AT2G11910, AT2G12900, AT2G13290, AT2G13350, AT2G13430, AT2G13463, AT2G13660, AT2G13690, AT2G13900, AT2G14045, AT2G14060,
AT2G14160, AT2G14247, AT2G14440, AT2G14500, AT2G14510, AT2G14660, AT2G14690, AT2G14700, AT2G14710, AT2G14760, AT2G14830, AT2G14835, AT2G14846, AT2G14900, AT2G14910, AT2G15000, AT2G15220, AT2G15240, AT2G15270, AT2G15292, AT2G15300, AT2G15320, AT2G15325, AT2G15345, AT2G15440,
AT2G15555, AT2G15580, AT2G15760, AT2G15980, AT2G16050, AT2G16190, AT2G16200, AT2G16220, AT2G16270, AT2G16365, AT2G16405, AT2G16460, AT2G16575, AT2G16586, AT2G16660, AT2G16730, AT2G16760, AT2G16790, AT2G16800, AT2G16860, AT2G16880, AT2G16881, AT2G16900, AT2G16940, AT2G16955,
AT2G16960, AT2G17050, AT2G17060, AT2G17070, AT2G17110, AT2G17240, AT2G17280, AT2G17305, AT2G17410, AT2G17500, AT2G17556, AT2G17600, AT2G17705, AT2G17723, AT2G17740, AT2G17787, AT2G17830, AT2G17845, AT2G17850, AT2G17990, AT2G18070, AT2G18090, AT2G18100, AT2G18110, AT2G18140,
AT2G18162, AT2G18180, AT2G18190, AT2G18193, AT2G18210, AT2G18240, AT2G18310, AT2G18320, AT2G18360, AT2G18370, AT2G18480, AT2G18490, AT2G18560, AT2G18590, AT2G18600, AT2G18670, AT2G18690, AT2G18740, AT2G18810, AT2G18830, AT2G18840, AT2G18850, AT2G18876, AT2G18910, AT2G18938,
AT2G18970, AT2G19000, AT2G19120, AT2G19130, AT2G19146, AT2G19160, AT2G19180, AT2G19220, AT2G19240, AT2G19320, AT2G19400, AT2G19440, AT2G19460, AT2G19550, AT2G19572, AT2G19582, AT2G19700, AT2G19710, AT2G19780, AT2G19796, AT2G19802, AT2G19880, AT2G19970, AT2G20030, AT2G20050,
AT2G20060, AT2G20070, AT2G20100, AT2G20110, AT2G20170, AT2G20210, AT2G20230, AT2G20280, AT2G20360, AT2G20390, AT2G20400, AT2G20420, AT2G20463, AT2G20470, AT2G20595, AT2G20597, AT2G20619, AT2G20635, AT2G20725, AT2G20740, AT2G20805, AT2G20820, AT2G20920, AT2G21090, AT2G21100,
AT2G21160, AT2G21185, AT2G21188, AT2G21190, AT2G21230, AT2G21235, AT2G21237, AT2G21300, AT2G21385, AT2G21420, AT2G21465, AT2G21520, AT2G21570, AT2G21655, AT2G21850, AT2G21930, AT2G22050, AT2G22060, AT2G22070, AT2G22088, AT2G22155, AT2G22230, AT2G22270, AT2G22280, AT2G22320,
AT2G22340, AT2G22345, AT2G22420, AT2G22460, AT2G22510, AT2G22720, AT2G22730, AT2G22760, AT2G22790, AT2G22802, AT2G22807, AT2G22890, AT2G22930, AT2G22942, AT2G23020, AT2G23090, AT2G23093, AT2G23100, AT2G23110, AT2G23142, AT2G23210, AT2G23300, AT2G23360, AT2G23440, AT2G23450,
AT2G23520, AT2G23530, AT2G23540, AT2G23650, AT2G23680, AT2G23700, AT2G23790, AT2G23840, AT2G23900, AT2G23910, AT2G23950, AT2G23970, AT2G24020, AT2G24030, AT2G24060, AT2G24080, AT2G24130, AT2G24170, AT2G24205, AT2G24230, AT2G24280, AT2G24285, AT2G24290, AT2G24310, AT2G24340,
AT2G24360, AT2G24410, AT2G24420, AT2G24440, AT2G24460, AT2G24470, AT2G24480, AT2G24530, AT2G24617, AT2G24670, AT2G24690, AT2G24692, AT2G24693, AT2G24696, AT2G24735, AT2G24755, AT2G24800, AT2G24810, AT2G24860, AT2G24870, AT2G24950, AT2G24960, AT2G24970, AT2G24990, AT2G25150,
AT2G25270, AT2G25300, AT2G25305, AT2G25310, AT2G25312, AT2G25320, AT2G25330, AT2G25430, AT2G25450, AT2G25460, AT2G25480, AT2G25482, AT2G25520, AT2G25560, AT2G25590, AT2G25690, AT2G25697, AT2G25720, AT2G25730, AT2G25735, AT2G25737, AT2G25740, AT2G25760, AT2G25770, AT2G25790,
AT2G25800, AT2G25920, AT2G25970, AT2G26030, AT2G26090, AT2G26110, AT2G26120, AT2G26130, AT2G26160, AT2G26190, AT2G26210, AT2G26230, AT2G26340, AT2G26355, AT2G26360, AT2G26370, AT2G26450, AT2G26470, AT2G26500, AT2G26680, AT2G26720, AT2G26730, AT2G26750, AT2G26780, AT2G26790,
AT2G26800, AT2G26810, AT2G26840, AT2G26860, AT2G26865, AT2G26882, AT2G26940, AT2G26970, AT2G27130, AT2G27140, AT2G27180, AT2G27200, AT2G27229, AT2G27240, AT2G27290, AT2G27310, AT2G27320, AT2G27360, AT2G27385, AT2G27410, AT2G27420, AT2G27500, AT2G27505, AT2G27535, AT2G27590,
AT2G27650, AT2G27680, AT2G27700, AT2G27710, AT2G27770, AT2G27800, AT2G27980, AT2G28010, AT2G28040, AT2G28080, AT2G28090, AT2G28120, AT2G28130, AT2G28140, AT2G28150, AT2G28220, AT2G28330, AT2G28360, AT2G28400, AT2G28401, AT2G28430, AT2G28440, AT2G28540, AT2G28580, AT2G28590,
AT2G28620, AT2G28625, AT2G28660, AT2G28671, AT2G28710, AT2G28725, AT2G28770, AT2G28920, AT2G29020, AT2G29030, AT2G29060, AT2G29250, AT2G29260, AT2G29340, AT2G29430, AT2G29500, AT2G29510, AT2G29605, AT2G29660, AT2G29679, AT2G29780, AT2G29790, AT2G29800, AT2G29810, AT2G29820,
AT2G29910, AT2G29920, AT2G30020, AT2G30032, AT2G30100, AT2G30115, AT2G30120, AT2G30150, AT2G30160, AT2G30270, AT2G30300, AT2G30310, AT2G30362, AT2G30380, AT2G30460, AT2G30560, AT2G30600, AT2G30615, AT2G30650, AT2G30660, AT2G30670, AT2G30680, AT2G30695, AT2G30720, AT2G30766,
AT2G30810, AT2G30820, AT2G30830, AT2G30850, AT2G30890, AT2G30940, AT2G30990, AT2G31005, AT2G31035, AT2G31040, AT2G31050, AT2G31090, AT2G31140, AT2G31240, AT2G31271, AT2G31335, AT2G31345, AT2G31370, AT2G31390, AT2G31420, AT2G31425, AT2G31432, AT2G31440, AT2G31460, AT2G31480,
AT2G31490, AT2G31540, AT2G31580, AT2G31585, AT2G31700, AT2G31850, AT2G31940, AT2G32040, AT2G32070, AT2G32140, AT2G32150, AT2G32240, AT2G32275, AT2G32280, AT2G32295, AT2G32310, AT2G32340, AT2G32360, AT2G32430, AT2G32710, AT2G32730, AT2G32785, AT2G32788, AT2G32885, AT2G32905,
AT2G32910, AT2G33000, AT2G33006, AT2G33010, AT2G33200, AT2G33320, AT2G33400, AT2G33410, AT2G33490, AT2G33620, AT2G33655, AT2G33845, AT2G33850, AT2G34010, AT2G34050, AT2G34060, AT2G34110, AT2G34123, AT2G34185, AT2G34200, AT2G34360, AT2G34400, AT2G34480, AT2G34590, AT2G34670,
AT2G34910, AT2G34990, AT2G35040, AT2G35050, AT2G35080, AT2G35090, AT2G35130, AT2G35140, AT2G35155, AT2G35170, AT2G35215, AT2G35220, AT2G35470, AT2G35480, AT2G35640, AT2G35730, AT2G35790, AT2G35830, AT2G35850, AT2G35859, AT2G36110, AT2G36200, AT2G36220, AT2G36320, AT2G36325,
AT2G36410, AT2G36540, AT2G36630, AT2G36632, AT2G36650, AT2G36680, AT2G36690, AT2G36695, AT2G36710, AT2G36724, AT2G36940, AT2G36950, AT2G36970, AT2G37070, AT2G37110, AT2G37130, AT2G37200, AT2G37220, AT2G37290, AT2G37362, AT2G37370, AT2G37420, AT2G37510, AT2G37600, AT2G37750,
AT2G37800, AT2G37810, AT2G37880, AT2G37950, AT2G37980, AT2G38152, AT2G38180, AT2G38250, AT2G38300, AT2G38304, AT2G38370, AT2G38380, AT2G38390, AT2G38410, AT2G38420, AT2G38480, AT2G38510, AT2G38590, AT2G38610, AT2G38630, AT2G38710, AT2G38730, AT2G38800, AT2G38820, AT2G38950,
AT2G38970, AT2G39000, AT2G39300, AT2G39415, AT2G39440, AT2G39530, AT2G39540, AT2G39725, AT2G39750, AT2G39850, AT2G39851, AT2G39855, AT2G39950, AT2G39980, AT2G40004, AT2G40050, AT2G40070, AT2G40095, AT2G40110, AT2G40116, AT2G40120, AT2G40200, AT2G40205, AT2G40230, AT2G40250,
AT2G40270, AT2G40310, AT2G40400, AT2G40430, AT2G40440, AT2G40480, AT2G40510, AT2G40520, AT2G40600, AT2G40745, AT2G40800, AT2G40815, AT2G40910, AT2G40920, AT2G40935, AT2G40955, AT2G40990, AT2G41000, AT2G41090, AT2G41120, AT2G41130, AT2G41190, AT2G41200, AT2G41225, AT2G41233,
AT2G41250, AT2G41312, AT2G41410, AT2G41440, AT2G41445, AT2G41475, AT2G41620, AT2G41640, AT2G41670, AT2G41705, AT2G41820, AT2G41905, AT2G41920, AT2G41960, AT2G41980, AT2G41990, AT2G42030, AT2G42040, AT2G42080, AT2G42100, AT2G42150, AT2G42180, AT2G42190, AT2G42320, AT2G42340,
AT2G42350, AT2G42395, AT2G42480, AT2G42485, AT2G42490, AT2G42510, AT2G42550, AT2G42670, AT2G42885, AT2G42910, AT2G43150, AT2G43180, AT2G43240, AT2G43340, AT2G43371, AT2G43375, AT2G43386, AT2G43460, AT2G43465, AT2G43490, AT2G43500, AT2G43540, AT2G43580, AT2G43780, AT2G43795,
AT2G43850, AT2G44070, AT2G44090, AT2G44175, AT2G44210, AT2G44220, AT2G44290, AT2G44320, AT2G44330, AT2G44380, AT2G44500, AT2G44670, AT2G44760, AT2G44820, AT2G44920, AT2G44930, AT2G44940, AT2G44995, AT2G45100, AT2G45360, AT2G45380, AT2G45390, AT2G45540, AT2G45700, AT2G45710,
AT2G46000, AT2G46040, AT2G46050, AT2G46160, AT2G46360, AT2G46550, AT2G46560, AT2G46600, AT2G46620, AT2G46662, AT2G46690, AT2G46735, AT2G46780, AT2G46915, AT2G47250, AT2G47280, AT2G47330, AT2G47340, AT2G47350, AT2G47370, AT2G47480, AT2G47820, AT2G47870, AT2G47960, AT2G48030,
AT2G48160, AT3G01060, AT3G01085, AT3G01160, AT3G01170, AT3G01185, AT3G01210, AT3G01230, AT3G01240, AT3G01250, AT3G01260, AT3G01310, AT3G01324, AT3G01325, AT3G01326, AT3G01327, AT3G01329, AT3G01331, AT3G01350, AT3G01380, AT3G01472, AT3G01490, AT3G01516, AT3G01720, AT3G01730,
AT3G01740, AT3G01810, AT3G01880, AT3G01890, AT3G01930, AT3G02010, AT3G02220, AT3G02242, AT3G02250, AT3G02360, AT3G02400, AT3G02480, AT3G02500, AT3G02740, AT3G02750, AT3G02810, AT3G02820, AT3G02860, AT3G02880, AT3G02890, AT3G02910, AT3G03060, AT3G03070, AT3G03100, AT3G03240,
AT3G03290, AT3G03400, AT3G03405, AT3G03410, AT3G03420, AT3G03440, AT3G03550, AT3G03670, AT3G03726, AT3G03770, AT3G03790, AT3G03826, AT3G03847, AT3G03852, AT3G03970, AT3G03980, AT3G04000, AT3G04010, AT3G04020, AT3G04040, AT3G04050, AT3G04160, AT3G04170, AT3G04190, AT3G04250,
AT3G04270, AT3G04300, AT3G04390, AT3G04540, AT3G04550, AT3G04590, AT3G04660, AT3G04700, AT3G04721, AT3G04850, AT3G05000, AT3G05100, AT3G05170, AT3G05180, AT3G05190, AT3G05193, AT3G05220, AT3G05270, AT3G05280, AT3G05320, AT3G05425, AT3G05430, AT3G05450, AT3G05500, AT3G05610,
AT3G05670, AT3G05700, AT3G05725, AT3G05727, AT3G05741, AT3G05746, AT3G05755, AT3G05770, AT3G05830, AT3G05860, AT3G05935, AT3G05940, AT3G05975, AT3G06125, AT3G06200, AT3G06220, AT3G06270, AT3G06410, AT3G06620, AT3G06660, AT3G06680, AT3G06750, AT3G06770, AT3G06830, AT3G06840,
AT3G06870, AT3G06890, AT3G06920, AT3G06990, AT3G07025, AT3G07090, AT3G07170, AT3G07200, AT3G07210, AT3G07270, AT3G07460, AT3G07500, AT3G07568, AT3G07600, AT3G07660, AT3G07670, AT3G07820, AT3G07840, AT3G07870, AT3G07940, AT3G07950, AT3G08000, AT3G08530, AT3G08600, AT3G08610
